Curated Gene Ontology annotations of one organism
Evidence codes: ISS sequence or structural similarity

cytochrome-c oxidase activity (molecular function, GO:0004129)
- COXII (Cytochrome c oxidase subunit 2): enables, ISS
- COI (Cytochrome c oxidase subunit 1): enables, ISS
- COIII (Cytochrome c oxidase subunit 3): enables, ISS

mitochondrial inner membrane (cellular component, GO:0005743)
- COXII: located in, ISS
- MT-CYB (Cytochrome b): located in, ISS
- COI: located in, ISS
- COIII: located in, ISS

Organism: Anopheles quadrimaculatus
